familial hyperinsulinemic hypoglycemia 6
Danio rerio, Alliance of Genome Resources disease annotations

A hyperinsulinemic hypoglycemia characterized by autosomal dominant inheritance of excessive insulin secretion, asymptomatic hyperammonemia and episodes of hypoglycemia induced by fasting or protein rich meals that has material basis in mutation in the GLUD1 gene on chromosome 10q23.3.

Identifier: DOID:0070217
Synonyms: GLUD1-RELATED CONDITION; HHF6; HI/HA syndrome; hyperinsulinism-hyperammonemia syndrome
Parent terms: is a autosomal dominant disease; is a hyperinsulinemic hypoglycemia
Evidence codes: IEA electronic annotation

Associated genes (2):
- glud1a (glutamate dehydrogenase 1a): implicated via orthology, IEA based on GLUD1 (Hsa)
- glud1b (glutamate dehydrogenase 1b): implicated via orthology, IEA based on GLUD1 (Hsa)
